microRNA set: Gm21992
Species: Mus musculus
Database: miEAA, NPInter mature

microRNAs (8):
- mmu-miR-127-3p
- mmu-miR-137-3p
- mmu-miR-370-3p
- mmu-miR-409-3p
- mmu-miR-431-5p
- mmu-miR-5129-3p
- mmu-miR-543-3p
- mmu-miR-670-3p
